# normal sterol distribution

Organism: Schizosaccharomyces pombe
Source: PomBase single-locus phenotype annotations

A localization phenotype observed in the vegetative growth phase of the life cycle in which the distribution of sterols in cellular membranes is normal (i.e. indistinguishable from wild type).

Genes whose perturbation gives this phenotype (7):
- oss1 (oxysterol binding protein): oss1delta (deletion, microscopy) PMID:32320462
- apm1 (AP-1 complex subunit mu): apm1delta (deletion, microscopy) PMID:32320462
- osh2 (sterol transfer protein Osh2): osh2delta (deletion, microscopy) PMID:32320462
- ltc2 (BAR and PH domain-containing protein): ltc2delta (deletion, microscopy) PMID:32320462
- osh42 (oxysterol binding protein): osh42delta (deletion, microscopy) PMID:32320462
- osh3 (sterol transfer protein Osh3): osh3delta (deletion, microscopy) PMID:32320462
- osh6 (oxysterol binding protein): osh6delta (deletion, microscopy) PMID:32320462

Further genes annotated to more specific terms (9):
btn1 imp2 arp2 pps1 sec8 cdc14 spn4 cdc11 mid1

Identifier: FYPO:0007678
Parent terms: is a normal membrane lipid distribution
Child terms with annotated genes: normal plasma membrane sterol distribution (9)
